DisGeNET Gene-Phenotype Associations
Organism: Homo sapiens
Source: Harmonizome
Gene-phenotype associations sourced from curated repositories, GWAS catalogues, animal models and the scientific literature

## Traumatic Epistaxis
Genes: BET1

## Long Eyebrows
Increased length of the hairs of the eyebrows. (Human Phenotype Ontology, HP_0004523)
Genes: MAN1B1, NRAS, PNPLA6

## Manic
Genes: AKR1C3, CCK, HSPA4, SHANK3, SRD5A1, STAB1

## Feeling Depressed
Genes: CRP, EDN1

## Body Rocking
Genes: CRH, MEF2C, TRH

## Acholic Stool
Genes: CYP7B1, GPC1, HSD3B7, LIPA, PTPN3, RFX6

## Aphasia
A language disorder that involves an acquired impairment of any laguage modality such as producting or comprehending spoken or written language. (Human Disease Ontology, DOID_0060046)
Genes: L1CAM, PLAT

## Narrow Nail
Decreased width of nail. (Human Phenotype Ontology, HP_0011313)
Genes: WNT10A, ZMPSTE24

## Neck Swelling
Genes: KNG1

## Mizuo Phenomenon
Genes: RS1

## Oropharyngeal Pain
Genes: TNF

## Macular Hyperpigmentation
Increased amount of pigmentation in the macula lutea. (Human Phenotype Ontology, HP_0011509)
Genes: ADAR, CRX

## Uremic Pruritus
Genes: CNR1, OPRK1

## Postural Headache
Genes: CSF2, LAMC2

## Tongue Symptoms
Genes: MCL1

## Tic, Gestural
Genes: SNAP25

## Mucosal Pigmentation
Genes: STK11

## Early Complication
Genes: GPT, UGT1A1

## Pancreatic Pain
Genes: CXCL12, HMGB1, TRPV1

## Asymmetrical Skull
Genes: FGFR2, FTO, MASP1, RSPRY1, TWIST1

## Cervical Subluxation
A partial dislocation of one or more intervertebral joints in the cervical vertebral column. (Human Phenotype Ontology, HP_0003308)
Genes: GALNS, GLB1

## Thyroid Lymphangiectasia
The presence of lymphangiectasis of the thyroid gland. (Human Phenotype Ontology, HP_0008229)
Genes: CCBE1

## Broad Uvula
Genes: HNRNPK, TRIM8

## Peripheral Dysmyelination
Defective structure and function of myelin sheaths. Dysmyelination is distinguished from demyleination where there is destruction or damage of previously normal myelination. (Human Phenotype Ontology, HP_0003469)
Genes: ERCC6, ERCC8, MPZ, ZNHIT3

## Fibular Duplication
Duplication of the fibula. This may occur as a part of diplopodia (accessory tarsal or metatarsal bone). Diplopodia with double fibula is an extremely rare condition. (Human Phenotype Ontology, HP_0010503)
Genes: LMBR1, SHH

## Aquagenic Pruritus
Genes: CD63

## Peristomal Abscess
Genes: TUBE1

## Lymphatic Obstruction
Genes: RIT1, SOX18

## Gait, Stumbling
Genes: L1CAM, MSL3, SOD1, TTC19

## Other Dystonia
Genes: PNKD

